negative regulation of cargo loading into COPII-coated vesicle
Gallus gallus, Gene Ontology annotations

Any process that stops, prevents or reduces the frequency, rate or extent of cargo loading into a COPII-coated vesicle.

Identifier: GO:1901303
Synonyms: down regulation of cargo loading into COPII vesicle; down regulation of cargo loading into COPII-coated vesicle; down regulation of cargo selection into COPII-coated vesicle; down-regulation of cargo loading into COPII vesicle; down-regulation of cargo loading into COPII-coated vesicle; down-regulation of cargo selection into COPII-coated vesicle
Parent terms: is a negative regulation of intracellular transport; is a regulation of cargo loading into COPII-coated vesicle
Regulates: negatively regulates COPII-coated vesicle cargo loading
Aspect: biological process
Evidence codes: IEA electronic annotation

Genes annotated directly (1):
- INSIG1 (insulin induced gene 1): involved in, IEA
